# DNA-binding transcription repressor activity

Organism: Sus scrofa
Source: Gene Ontology annotations
Aspect: molecular function
Evidence codes: IEA electronic annotation

A DNA-binding transcription factor activity that represses or decreases the transcription of specific gene sets.

Genes annotated directly: enables, IEA (9):
- TWIST1 (twist family bHLH transcription factor 1)
- E2F7 (E2F transcription factor 7)
- ZBTB7B (zinc finger and BTB domain containing 7B)
- RARA (retinoic acid receptor alpha)
- HES1 (hes family bHLH transcription factor 1)
- E2F8 (E2F transcription factor 8)
- NR6A1 (nuclear receptor subfamily 6 group A member 1)
- HIF1A (hypoxia inducible factor 1 subunit alpha)
- HSF5 (heat shock transcription factor 5)

Further genes annotated to more specific terms (234):
HSF1, SOX30, ZNF512B, PURA, FEZF1, A0A8W4F752, OTP, ETV6, GLIS1, ZNF536, FOXD3, I3LTP2, ZNF12, TGIF2, SAMD7, FOXQ1, HAND1, MSC, ZNF398, ZNF668, POU4F2, ZNF800, SNAI1, INSM2, ZBTB33,
LOC100521785, GLIS2, NR2F2, ZBED6, ZNF750, HOXB8, NR2F6, HHEX, BHLHE41, FOXK2, ETV7, VAX2, PLAGL1, IRX1, ZNF32, ZNF175, ZBTB32, PRDM2, MXD1, MNT, NKX6-3, ZBTB17, SNAI3, HOXB13, HELT,
ISX, KLF16, GATA3, VSX2, FOXS1, ZNF227, TGIF1, A0A5G2R160, HMX1, NR3C1, ZNF263, DACH1, DEAF1, MXD3, NFATC4, PATZ1, NFX1, FOXR1, HEY2, NKX6-2, ZNF892, FOXP2, PPARA, A0A5G2R220, F1RTW1,
LOC110261334, HINFP, NR2C1, ZNF219, ZBTB26, ASCL4, ZBED2, TFEC, MAFK, ZNF217, ZNF140, ZC3H4, ATF3, E2F6, INSM1, POU4F1, CUX2, NFE2L3, ZBTB5, CC2D1A, ZNF41, ESRRA, ZBTB12, PPARD, ZBTB6,
NR2E1, GSC, BHLHE40, CC2D1B, SKIL, RELA, A0A5G2RD63, A0A5G2RK01, FERD3L, ZBTB21, SATB1, ZBTB7A, ZBTB16, BCL11A, ZBTB18, MLXIPL, ZBTB49, ASCL5, DLX4, FEZF2, ASCL2, SNAI2, THAP1, ZBTB45, NANOG,
ZC3H6, NFKB1, PROX2, A0A8W4FKA7, PAX4, NFATC3, ZNF76, ZBTB37, ASCL1, VAX1, HES6, SP5, ZBTB8A, A0A8W4FA24, ZNF212, HEY1, PRDM12, ZBTB39, NFIL3, CDX2, TBX21, HOXD9, SKI, ZNF652, HES5,
F1RWE6, IKZF5, A0A8W4FH67, NACC2, JUN, BATF3, CREB3L1, IRX2, TCF7L2, ERF, IRF3, ZNF281, NR1D1, ZC3H8, ZNF202, HIC1, GFI1, NFATC2, ZBTB10, NR2F1, SMAD5, ARX, HIVEP1, ZBTB2, FOXO3,
HIC2, OVOL1, SCRT1, PURB, NEUROG3, DMBX1, NR1D2, TCFL5, HESX1, ZGPAT, MYPOP, KCNIP3, BACH1, ZBTB14, BACH2, MYC, JDP2, ETS2, PRDM1, PRDM5, A0A5G2QHX7, PROX1, SREBF2, NKX3-2, ZNF22,
AEBP1, A0A8W4FMG0, GZF1, FOXP3, ZNF8, THAP11, ETV3, IRX3, ZNF692, ZNF239, MZF1, A0A286ZU60, GTF2IRD1, FOXP4, ZFP82, ZFHX3, ZBTB34, PRDM16, TFAP2C, ZNF148, HEYL, ZBTB20, ZFP92, EN1, HOXA2,
ZNF510, TCF3, FOXK1, ZEB1, ZBTB46, OVOL2, MSX1, TCF21, POU6F1

Identifier: GO:0001217
Parent terms: is a DNA-binding transcription factor activity
Child terms with annotated genes: DNA-binding transcription repressor activity, RNA polymerase II-specific (237)
